Phenotype: abnormal tracheoesophageal fold morphology
Species: Xenopus laevis
Database: Xenbase phenotype annotations
Description: Any unspecified morphological anomaly of the tracheoesophageal fold, such as, for example, abnormal shape or colour.
Identifier: XPO:0141722
Synonyms: abnormal morphology of tracheoesophageal fold

Genes whose perturbation gives this phenotype (4):
- gli3.L (GLI family zinc finger 3 L homeolog): morpholino injection PMID:31813796
- gli3.S (GLI family zinc finger 3 S homeolog): morpholino injection PMID:31813796
- rab11a.L (RAB11A, member RAS oncogene family L homeolog): morpholino injection PMID:31813796
- rab11a.S (RAB11A, member RAS oncogene family S homeolog): CRISPR PMID:31813796; morpholino injection PMID:31813796
